Phenotype: anterior-posterior compartment boundary of the wing disc
Species: Drosophila melanogaster
Database: FlyBase phenotype annotations (phenotypic class, or the anatomical structure affected)
Description: A compartment boundary that divides the wing pouch into anterior and posterior compartments.
Identifier: FBbt:00007644
Parent terms: is a anterior-posterior compartment boundary of imaginal disc; part of wing disc

Genes whose perturbation gives this phenotype (4):
- bi (bifid): bi<omb-3198> (somatic clone) PMID:15708556
- coro (Coronin): coro<ex11> PMID:15090595
- en (engrailed): en<1> (somatic clone) PMID:1134551; en<1> (somatic clone) PMID:1278589
- smo (smoothened): smo<1> PMID:9335503; smo<2> PMID:9335503; smo<3> PMID:9335503
